Term: lipodystrophy
Species: Homo sapiens
Database: DISEASES (Jensen lab), knowledge channel; confidence from 1 to 5
Description: A connective tissue disease that is characterized by marked reduction, absence, and/or the redistribution of adipose tissue.
Identifier: DOID:811
Synonyms: lipodystrophies
Parent terms: is a lipid metabolism disorder; is a connective tissue disease; is a Metabolic Skin Diseases
Child terms with annotated genes: proteasome-associated autoinflammatory syndrome (1); complete generalized lipodystrophy (6); partial lipodystrophy (7); Polycystic Lipomembranous Osteodysplasia with Sclerosing Leukoencephaly (2)

Genes annotated directly (2):
- KCNJ6 (potassium inwardly rectifying channel subfamily J member 6): confidence 4, UniProtKB-KW
- PCYT1A (phosphate cytidylyltransferase 1A, choline): confidence 4, UniProtKB-KW

Genes annotated directly: confidence 5, MedlinePlus (7):
LMNA, LIPE, ADRA2A, AKT2, CIDEC, PPARG, PLIN1

Genes annotated directly: confidence 5, MedlinePlus | confidence 4, UniProtKB-KW (4):
- AGPAT2 (1-acylglycerol-3-phosphate O-acyltransferase 2)
- BSCL2 (BSCL2 lipid droplet biogenesis associated, seipin)
- CAV1 (caveolin 1)
- CAVIN1 (caveolae associated protein 1)

Further genes annotated to more specific terms (3):
- PSMB8 (proteasome 20S subunit beta 8)
- TREM2 (triggering receptor expressed on myeloid cells 2)
- TYROBP (transmembrane immune signaling adaptor TYROBP)
